# metabolism and growth: decreased

Organism: Candida albicans SC5314
Source: Candida Genome Database phenotype annotations

Processes relating to metabolism and growth.

Genes whose perturbation gives this phenotype (1):
- RIM8 (Rim8p): null, homozygous diploid, classical genetics, decreased respiratory activity, including reduced ATP and ROS production PMID:41263677
